# CD16-negative, CD56-bright Natural Killer cell - Blood

Organism: Homo sapiens
Source: Enrichr library HuBMAP ASCTplusB augmented 2022
Set type: marker genes of a cell type
Resource: https://hubmapconsortium.github.io/ccf-asct-reporter/

Genes (103):
XCL1, SCML4, PVRIG, GZMA, CD5, CCL5, FGFBP2, CTSW, THEMIS, KLRK1, FASLG, KLRB1, CD40LG, STAT4, SEPTIN1, CD7, TRGC1, TC2N, GZMB, FCRL3, FCRL6, S1PR4, GZMH, TRGV10, NCR3,
PDZD4, CD2, TIGIT, TRBC1, CST7, NLRC3, ICOS, TRBV19, SH2D1A, KLRF1, FCMR, IL2RB, TCF7, KLRG1, ITK, TXK, PTGDR, GZMK, CLIC3, CD6, CD3G, SAMD3, PCED1B, CD8B, IL32,
CD96, SIT1, TBC1D10C, TRDC, GNLY, CD8A, PLAAT4, RP11-1094M14.8, TMEM204, LCK, S1PR5, JAKMIP1, ZNF831, CD3D, DTHD1, ZNF683, SIRPG, GIMAP1, IL18RAP, UBASH3A, NELL2, MYBL1, TRAC, CD247, TRGC2,
GATA3, TRAT1, TBX21, LEF1, BCL11B, ZAP70, EOMES, SPON2, SH2D2A, NKG7, PRKCQ, ADGRG5, TRBC2, XCL2, PYHIN1, SKAP1, GIMAP5, MAL, FLT3LG, SPOCK2, GRAP2, GPR171, CD3E, PTPRCAP, PRF1,
CD27, CD160, GZMM
